RARA (retinoic acid receptor alpha)
Homo sapiens, ChEA3 tissue library, retina

Content: genes co-expressed with the factor in samples of this tissue

Co-expressed genes (300):
ZNF358, CIC, MLLT1, MXD4, SMPD1, DYRK1B, ZBTB45, NAT14, AC018755.16, RAB11B, PACS1, TMEM184B, SLC35A4, PRAF2, NANOS3, TMEM143, NCOR2, NRSN2, LRFN3, PLPPR2, FGFRL1, PIK3R2, SHISA4, BTBD2, CD81,
AP2A1, PDK2, CTSD, TADA3, MED16, ZNF580, NFIX, GPR137, AP2M1, BABAM2, SLC25A23, ZDHHC1, MEGF8, GBF1, FHIP2B, LMF1, PIP5K1C, CASTOR1, NUCB1, GLIS2, WFS1, PPDPF, SCAMP4, FAM234A, NCSTN,
CLPTM1, RABAC1, PCDHGB7, TMEM219, CXXC5, VEGFB, ORAI3, ZNF628, DGCR2, MAPK7, ZNF579, BET1L, CTF1, RAB5C, SNX17, RFX1, MGRN1, NECTIN2, EPHX1, PRRT3, DEAF1, SF3A2, SEZ6L2, SPHK2, RNF208,
YIPF3, GPAA1, PRR12, BCKDK, TMEM115, DNAJC4, UBTD1, RP11-295K3.1, TGFB1, TBC1D17, PIAS3, ZBTB47, VASN, ETV2, BSG, UROS, TXN2, TBC1D10B, PTPN23, BCR, MRTFA, ZNF524, WBP1L, ALG12, PRKCSH,
MIEN1, MLST8, LYPLA2, PCGF2, DEXI, ULK1, CCDC106, RABGGTA, GRIK5, ASMTL, MED15, GALNT10, PCSK4, PLXNB3, BMP4, MAGED1, MPND, LHPP, ZNF444, CTD-2021A8.3, PDGFRB, LOXL1, AMPD2, GAMT, RTL8C,
FBRS, PTPA, RNF167, MMP15, TTYH3, ZFYVE1, DGCR6L, ALDOA, ASPHD1, TRAPPC6A, NDUFAF3, P3H3, ZNF319, TCTA, MED25, GIT1, FKBP8, TMEM214, ATP6AP1, TMEM191A, SLC6A8, LAMTOR1, CYB5D2, TMEM129, NPAS1,
GRAMD1A, EHD3, FAAP100, TRAPPC1, NR1H2, PLD3, CDIPT, CFAP184, PODNL1, ABR, SH3GL1, SOX15, JMJD8, MAP1S, NAGLU, BCAM, FLOT2, TMEM8B, AC112497.1, ABCD1, TM9SF1, VPS25, AC004754.3, C1QTNF12, RNASEK,
ISOC2, NCKAP5L, SHISA5, CD276, ZNF503, SCARF2, SLC35E4, SLC38A10, LRRC8A, R3HDM4, GYS1, MARVELD1, CUTA, ZNF574, YIPF2, PEX11G, CHPF, ZMYND15, SLC39A13, SERF2, SAMD10, BBLN, PIGT, PTOV1, COMT,
SGTA, TIMM13, RGS14, SPATA20, LRRC41, IDH3G, ARHGAP1, NINJ1, CASKIN2, LBH, PLCD3, SHB, KLHL22, EVI5L, ZNF865, UBXN6, TCF25, TMEM141, MARK4, RXRA, WBP1, TCTN3, SCAND1, APLP1, C17orf100,
EFEMP2, BMF, COPE, SLC7A4, ACP2, AGPAT1, ABCC1, PGLS, PIANP, ERF, MTSS2, RFTN1, AC024592.12, TBC1D22A, LGALS3BP, RAI1, MCRIP1, CUEDC2, SLC25A11, CDPF1, CYB5R3, ESS2, SCYL1, RPSAP70, ZBTB4,
TFPT, PCDHGB5, ARSA, ATP6V1G3, THTPA, MAN2B1, CTDNEP1, ATP6V1F, NDST2, ZNF784, DVL3, SKI, OBSL1, PRDM16, SCAMP3, AKT1S1, PCDHGC3, SNAPC2, FBXW9, UBL7, FBXL9P, CHERP, PCIF1, JOSD2, PI4K2A,
RNF26, TM7SF2, C19orf53, CHID1, FCGRT, RHBDD3, BAIAP2, GET3, C16orf86, PHPT1, COPZ2, RHOBTB2, WDR24, GBA1, MUL1, ZNF428, NHERF1, ARHGAP23, TMEM94, ZC3H3, LMAN2, CHMP2A, NPC2, RAB1B, TAB1
